Organism: Xenopus tropicalis
Source: Gene Ontology annotations
Aspect: biological process
Evidence codes: IBA biological aspect of ancestor

Genes annotated directly (1):
- ptges3 (prostaglandin E synthase 3): involved in, IBA

GO term: telomerase holoenzyme complex assembly
The aggregation, arrangement and bonding together of a set of components to form a telomerase holoenzyme complex.
Identifier: GO:1905323
Synonyms: telomerase holoenzyme complex formation
Parent terms: is a protein-RNA complex assembly
